Organism: Drosophila melanogaster
Source: FlyEnrichr library GO Biological Process 2018
Set type: genes annotated to a Gene Ontology biological process

Genes (18):
alph, bsk, chm, Crk, Dok, hep, Jra, kay, KLHL18, Mmp2, Mnn1, msn, pcm, puc, Rab30, slpr, Src42A, Traf4

Gene set: imaginal disc fusion, thorax closure (GO:0046529)
